polyamine transport
Escherichia coli K-12, Gene Ontology annotations

The directed movement of polyamines, organic compounds containing two or more amino groups, into, out of or within a cell, or between cells, by means of some agent such as a transporter or pore.

Identifier: GO:0015846
Parent terms: is a nitrogen compound transport
Child terms with annotated genes: putrescine transport (17); spermidine transport (8); polyamine transmembrane transport (12)
Aspect: biological process
Evidence codes: IEA electronic annotation

Genes annotated directly: involved in, IEA (5):
- potA (spermidine preferential ABC transporter ATP binding subunit)
- potD (spermidine preferential ABC transporter periplasmic binding protein)
- potF (putrescine ABC transporter periplasmic binding protein)
- potG (putrescine ABC transporter ATP binding subunit)
- ydcS (putative ABC transporter periplasmic binding protein/polyhydroxybutyrate synthase)

Further genes annotated to more specific terms (16):
- mdtI (multidrug/spermidine efflux pump membrane subunit MdtI)
- mdtJ (multidrug/spermidine efflux pump membrane subunit MdtJ)
- plaP (putrescine:H(+) symporter PlaP)
- potB (spermidine preferential ABC transporter membrane subunit PotB)
- potC (spermidine preferential ABC transporter membrane subunit PotC)
- potE (putrescine transporter PotE)
- potH (putrescine ABC transporter membrane subunit PotH)
- potI (putrescine ABC transporter membrane subunit PotI)
- puuP (putrescine:H(+) symporter PuuP)
- sapB (putrescine ABC exporter membrane subunit SapB)
- sapC (putrescine ABC exporter membrane protein SapC)
- sapD (putrescine ABC exporter ATP binding protein SapD)
- sapF (putrescine ABC exporter ATP binding protein SapF)
- ydcT (putative ABC transporter ATP-binding protein YdcT)
- ydcU (putative ABC transporter membrane subunit YdcU)
- ynjD (putative ABC transporter ATP-binding protein YnjD)
